Organism: Mus musculus
Source: MSigDB 2026.2.Mm, WikiPathways

Members (15):
Acot1 Acot2 Acox1 Acox3 Acsl1 Acsl3 Acsl4 Elovl2 Elovl5 Fads1 Fads2 Pla2g4a Pla2g4b Pla2g5 Pla2g6

Gene list: WP_OMEGA_3_OMEGA_6_FATTY_ACID_SYNTHESIS
Omega 3 omega 6 fatty acid synthesis
Exact source: WP4350
